Organism: Homo sapiens
Source: Gene Ontology annotations
Aspect: biological process
Evidence codes: IBA biological aspect of ancestor

Genes annotated directly (1):
- TMEM232 (transmembrane protein 232): involved in, IBA

GO term: spermatid cytoplasm removal during spermiation of flagellated sperm
The process of removing the majority of the cytoplasm and organelles from a spermatid as it develops into a mature flagellated sperm cell.
Identifier: GO:0160087
Parent terms: is a developmental process involved in reproduction; part of spermatogenesis
